Conus vexillum: curated Gene Ontology annotations
Source: UniProt-GOA
Evidence codes: EXP inferred from experiment

extracellular region (cellular component, GO:0005576)
- Q8I6R2 (Conotoxin Vx2): located in, EXP PMID:16181706
- P0C1W7 (Alpha-conotoxin VxXXC): located in, EXP PMID:16790424
- P0C1W6 (Alpha-conotoxin VxXXB): located in, EXP PMID:16790424
- P0C1W5 (Alpha-conotoxin VxXXA): located in, EXP PMID:16790424
